Organism: Homo sapiens
Source: CellMarker 2.0
Tissue: Skin
Condition: Malignant melanoma

Marker genes (3):
- PMEL (premelanosome protein): reported as HMB45; review (PMID 31685962)
- Melan-A: review (PMID 31685962)
- MITF (melanocyte inducing transcription factor): review (PMID 31685962)

Cell type: Melanocyte, Skin, Malignant melanoma
Cell Ontology: CL:0000148
Papers: Cutaneous soft tissue tumors: diagnostically disorienting epithelioid tumors that are not epithelial, and other perplexing mesenchymal lesions. Modern pathology : an official journal of the United States and Canadian Academy 2019 (PMID 31685962)
